# HuCCT1

Organism: Homo sapiens
Source: Harmonizome dataset GDSC Cell Line Gene Expression Profiles
Set type: cell line
Association: gene-cell line associations by differential expression of gene across cell lines
Measurement: gene expression by microarray

A immortal human cell line cell that has the characteristics: Human bile duct carcinoma. This cell line produces carbohydrate antigen 19/9 in serum-free medium. TKG0389(Deposited from Tohoku Univ.). (Cell Line Ontology, CLO_0050009)

High expression (79):
RASA1, PMEPA1, CAPRIN2, AATF, FLNB, PODXL, SLC22A3, NCF2, CLTB, HBEGF, MKKS, ZNHIT3, CLCF1, SMURF1, F2RL1, API5, WDR74, ENOX2, ZNF75D, HS3ST1, GRAMD2B, RAP2C, ANKRD1, ERBIN, DUSP10,
ITGA2, OSBPL3, THAP1, TNFRSF11B, CCNJL, BAG5, NLE1, SAV1, EREG, LOC440895, FBXO28, WIPF2, CST6, TJP1, RNF7, H3C4, XIAP, PRRG1, SLCO1B3, KIAA0753, IFIT1, DDX52, TGM2, MMP7, TRIM44,
VPS37C, TXK, CD47, GPC4, SPOP, PSEN1, TNFRSF21, LAMC2, NR3C2, ATR, VPS50, AVL9, TMEM126B, CDK7, SLC9A6, DDX5, SLC25A24, FBXO3, HIVEP1, AREL1, MED13, FTSJ1, HDAC9, XAF1, LAMA3,
ST6GALNAC5, SAA4, CSF2, ZFP36L1

Low expression (457):
CD81, NTRK3, ANTXR1, MLANA, PART1, UCP1, ZNF331, COX7A2, APC2, PSRC1, CDH17, IFNA10, EVL, BDH1, TCP11L1, ULBP1, EPHA3, NELL2, HOXC4, PDPR, CRH, DLX2, AHSG, CDH18, SOX2,
ERCC4, CKAP2, ASIC2, SYT11, SLCO2B1, NECAB2, CBS, SPTA1, KIR2DS1, CNTN2, SCUBE2, SHC2, PGM5, GNAO1, DBF4B, FGD1, LMO1, P2RY10, NID1, GKN1, PRELP, CTRB2, OR2S2, KRT12, CSF2RB,
COLEC12, OR7A10, SERPINA6, LRTM1, GZMB, KIR3DL2, CACNA1E, RIMBP2, CLCA4, FAR2, ANGPTL3, PBX2, CHRNA2, ADAMTS13, SIRPB1, MAPK8IP1, ACTC1, MYH7B, GP9, FOXD2, IER3IP1, CLEC11A, NHLH2, PDGFRB, HRH3,
PPFIA3, ATP4B, PLA2G2E, AKR1B10, GK3, MEP1A, CA6, XIST, TYMS, GRIN2D, MYOM2, CDON, STARD8, CTNNA3, GGTLC2, SCN3B, CRIP2, TCP11, SULT1A3, BCKDK, CD6, HSD17B6, MFAP4, TMEM176A, RAB6B,
SIGLEC7, ABHD8, NPPC, WNT2, CAPN11, AQP6, LOC440792, C1QB, NTS, PAX7, COL5A3, CYP2C9, HOXD13, NR0B2, HIVEP3, CENPA, TREH, NUCB2, PKD1, ART4, STAB1, BANK1, CCL24, SLN, FUS,
LOC644450, NR6A1, BTG2, DNAJB5, KLK14, PCDHB11, PLCB1, NDST4, PRKN, KCNIP1, RFX1, AP3B2, RUNDC3B, PRG4, MARCO, RTN1, USP2, NPY4R, RXFP3, MAML3, MRPS34, GRM5, TCEAL2, TDRD3, NCAPH,
CSN2, ADGRG3, CSF3R, MYH11, SLC7A2, MXD3, PLVAP, PTGER3, SIX5, CYP2B6, HSF2, PTPRZ1, ADAM23, CYP11B1, TAC3, TRAIP, PRTN3, SIX1, MGAT4C, PRRG3, ZNF682, CALCA, ATP2B3, CFHR4, UPK1A,
ARHGAP33, GRIN1, GNA14, CLEC7A, ADGRB2, KCNK2, PDPN, OR1G1, MYL4, TAAR5, CLDN16, TLR1, SLC22A8, SCN1A, TOM1L2, NFE2, LOC145678, MT3, CELA2B, CKM, LIN7A, CD1B, SPRY4, BPI, MAGEC1,
METTL9, KCNN3, CYP4F2, SRY, MAGEA8, SOCS1, NPR3, GPC5, TRGV5, HTR3B, GPR50, CHRM2, TNIP3, AGRP, NUDT7, PFKFB4, ZBTB24, RPL39L, ICAM5, LRIG1, DIO2, LDHB, LRP1, CD2BP2, IGFBP2,
CEP43, SENP7, LARGE1, NXPE4, FANCA, ZNF93, FGL1, COCH, F11, NME4, CNGB3, PRKAR2B, TRPC2, KIAA1661, ATP8B3, NGFR, LPO, DSG1, CUX2, RSPH6A, CHD9, CLDN6, CNN1, GPR37L1, CD19,
TPSD1, SOX17, ZNF764, APBB1IP, MEG3, PRRX2, PNOC, MOCS1, RGS6, SERPINC1, ERCC5, CYP2C18, ZNF221, MAPRE2, NOVA1, KRT76, LOC400655, NAP1L2, FCRL2, SHCBP1, FAM106A, SLC18A3, SNAP91, CACNA1F, ATP8B4,
LRRC36, HOXB8, KCNC3, PPP2R2B, SEC14L4, PPP1R3A, RAB9BP1, HOXD12, SLC13A4, SLC1A6, HOXB7, EPHX2, WNT5B, OR2H1, IL5, DNAI1, BAIAP3, ST8SIA5, SH2D1A, AICDA, MMP28, OR2W1, CBLN1, LHX2, ELOB,
MYH13, MPPE1, MUC13, BMP10, MVD, SSX2IP, IFNAR2, DCLK2, LALBA, PRM2, MAGEC2, MAPK8IP3, ENPP3, LRRN3, SCN1B, EPHA7, PMM1, FBXL7, ALOX15, GATA2, MSTN, ZNF675, HAO2, ERCC1, KIAA0319,
LMTK2, ATP5ME, ARMCX1, EPB42, IGLC1, ACTL7A, DEFA5, RPL3L, DPYSL3, CLC, XPO6, DOK4, DIRAS2, NOX5, GRK1, DAB1, IL21R, SERF2, SCN8A, ATP1A3, HBD, PRDM8, CDC25C, RNF43, ARPP21,
ALPP, PLA1A, PARVB, CA7, SLC4A10, SHBG, KCNQ1DN, CRTC1, TRA, CPA3, CTSW, STON1, CALML3, IRF4, FHOD1, SLCO4C1, OGDHL, KMT2D, ESPL1, GPR132, ZNF135, LGI2, CLSTN2, TNNI2, SLC22A7,
ALPK3, KRT4, ASCL2, CRYM, DDX28, PTPRJ, PRR14, TAF7L, TBX6, RAD51, HNF4G, COQ7, TYROBP, CARHSP1, SMAD9, NDC80, SSTR3, KDM8, VNN3P, PPP1R2C, PDE3B, POU6F1, DKK4, TRPV2, ZP4,
GSTM2, COX4I1, PSG2, APBB1, HOXD10, ASMT, CD4, IFNA5, BOK, TNS1, NUSAP1, KLHDC4, GUCA2B, BMPR1B, GNAT1, PRMT7, CACNG5, PLA2G7, PYGM, SCRG1, NCR3, CACNA1H, DRD5, DRC11, HOXB1,
GSTM4, GNLY, MYCT1, MOG, POMC, AMBP, UGT2B4, INS, DLG2, FCGR2A, KIF20A, CCNB2, GPR52, WWOX, FTO, ZNF835, TPSAB1, FLT3, POLR3K, TRO, KCNB2, CHRNG, PTTG1, SOD1, SLC22A11,
MIA2, FSD1, BMP5, VAX2, RIBC2, GGCX, GUSB
